Organism: Homo sapiens
Source: DisGeNET, all sources
Class: Finding

Score 0.1 to 0.3 (6):
- ADK (adenosine kinase)
- MECP2 (methyl-CpG binding protein 2)
- TCF4 (transcription factor 4)
- PQBP1 (polyglutamine binding protein 1)
- TRIM8 (tripartite motif containing 8)
- SCARF2 (scavenger receptor class F member 2)

Disease: Narrow foot
UMLS: C0576227
